# Myeloid derived suppressor cell (MDSC), Lung, Lung Cancer

Organism: Mus musculus
Source: CellMarker 2.0
Tissue: Lung
Condition: Lung Cancer

Marker genes (1):
- Gsr (glutathione reductase): reported as Gr1; experiment (PMID 34416337)

Cell Ontology: CL:0000889
Papers: GALNT3 suppresses lung cancer by inhibiting myeloid-derived suppressor cell infiltration and angiogenesis in a TNFR and c-MET pathway-dependent manner. Cancer letters 2021 (PMID 34416337)
